Transcription factor: ZNF337 (zinc finger protein 337)
Species: Homo sapiens
Database: ChEA3 tissue library, brain
Content: genes co-expressed with the factor in samples of this tissue

Co-expressed genes (300):
PABPC1P13, RP11-467L19.8, RP1-172N19.4, BTF3L4P4, GVINP2, RP11-535M15.2, RSU1P1, RP11-68D16.2, EBP, RP3-522D1.2, RP5-1132H15.2, EGF, VPS50, ENPP7P5, PDCL3P5, LRCH1, HSD3BP4, ANK1, LRRC1, KPTN, MRPL57P3, PGAM1P11, NDUFA5P3, PDCL3P6, KIF6,
CTAGE1, AC019129.1, AC011330.5, STK25, TMEM43, RP11-5P18.1, ZNF264, HLA-H, ATP6V1E1P1, RPS10P28, CCDC68, RP11-574K11.27, SARS2, TNNI3K, RP11-228M15.1, GFM2, FBXO3, KAT8, RP11-227D13.2, GPBP1L1, AC133644.3, CHRNB2, ZNF725P, CD5, RP11-618P17.4,
NEK2P4, RNF38, NPM1P47, LRRC37A2, FAM106A, CYB5D1, PPAT, AURKC, HDAC1P2, RRP8, AC006116.27, TRIM32, RPL21P71, EGLN3P1, REP15, CCDC57, RP11-567O18.1, ATP11A, WDR45BP1, QNG1, ZNF587B, RP11-57B24.1, PEX2, RP11-514P8.6, SPRY2,
RPS3AP39, PEX12, FAM182B, HIP1, LRRC61, SVEP1, RP11-20O24.1, CTD-2213F21.1, ANKRD26P1, RASAL2, GALNT4, ATG4A, OIT3, EEF1A1P3, SFT2D2, CTD-2501B8.5, CHEK2P2, TTC3, BICD1, RP4-675G8.3, RP11-18B3.2, VPS13D, HGFAC, TMEM9B, NCOR1,
RBM6, RP11-99A14.1, RP11-404P21.8, KCTD4, MAT2A, NLRC3, RP11-1017G21.3, ANO4, PCDHGA1, MARCHF6, RP3-511B24.5, PDZK1, PMPCA, RP11-526A4.1, BEND3P3, ACTR1A, ST20-MTHFS, NDUFS1, NF2, MTND5P33, RP11-368M16.10, SPIN1, TRPV6, CTSK, RP11-12M9.4,
DNAAF9, MTND6P33, TEP1, CTD-2290C23.1, PRORY, AC144838.3, RPS11P5, CNPY1, TAF11, CRH, CEP164, RP11-265D19.7, SH3GLB1, LRRN1, TPTE2P1, C10orf55, PRDM1, PAPSS1, TRIM64C, RP11-512G4.1, OR5M11, PPIP5K1, ENPP7P10, OR51J1, MFAP4,
LIG3, CDC42EP3, TSHB, HTR3B, UROC1, CT83, TEKT2, AC008268.2, ARSD, RP3-472M2.2, MNMIP1, AC092170.1, ACTRT1, TINF2, RP11-641C17.2, TNRC6B, DHCR24, DHRS2, LDHB, RPL23AP63, USP24, CBX5, RP11-578F21.3, AGO1, YJU2B,
CDO1, AL022344.2, RP11-755J8.1, GPR83, KARS1P1, ZNF142, ABHD12B, RFTN1, HIVEP3, RP11-548K12.13, DUX4L45, SBDSP1, TSPY14P, ZBTB38, SLC35F6, TRIM63, TMEM256-PLSCR3, APOL4, RHOQP3, DLAT, PRDM10, BIRC6, SOS2, SMG9, RBPMS,
ASAH1, OLR1, PXDNL, CAPZA1, COMMD3-BMI1, GRIA1, RP11-157F24.1, ATP5MC1P3, CCNF, ACTBP7, SLA, RP11-104C4.6, EIF4HP1, COX5BP8, CGGBP1, APOBR, BTF3L4P2, ANOS1, NUP210L, AC007387.2, TBR1, CCND2, KDM2B, AC097374.2, EEF1E1P1,
YPEL1, PARP11, NEXMIF, MINDY2, RP11-391L3.5, SYT11, EMC9, VNN1, DRC10, KCTD9P6, NPIPP1, TBCE, PSPN, TAS2R46, HTRA4, LDHAL6CP, UBR4, POLR2J3, POU5F1B, ACVR2A, RP11-298I3.5, RP11-365O16.5, LYG2, MYC, FSTL5,
RP11-404K5.2, UNC79, CYP2D7, TRAPPC6B, CTTN, CYREN, CCNT1, RP11-560B16.5, GADL1, RP11-457K10.2, NFYA, RP11-12A20.6, ACTB, FAM234A, RPS15P5, DENND5A, PTPN7, SLC23A3, SH3GL1P3, UBE2Q2P6, ZNF542P, HMGB1P31, B3GAT3, WASH3P, RP5-1063M23.3,
RP11-438J1.1, UBASH3A, ABC7-42418200C9.1, DNAJB9, AP1G2, PRKCA, ANAPC7, MAP1LC3B, ZNF460, GRIK3, BDH1, ATXN1L, AATF, IHH, FCSK, RP11-814E24.3, BEND3P1, TECRL, PANO1, AC024560.3, IGSF22, MTAP, NAA11, KCNK3, SEPTIN7P7
